Gene list: MP:0004158 right aortic arch
Species: Mus musculus
Database: Enrichr library MGI Mammalian Phenotype 2017
Set type: genes associated with a phenotype

Genes (41):
- Aldh1a2 (aldehyde dehydrogenase family 1, subfamily A2)
- Amn (amnionless)
- Ap2b1 (adaptor-related protein complex 2, beta 1 subunit)
- Atmin (ATM interactor)
- Cfc1 (cryptic, EGF-CFC family member 1)
- Chrd (chordin)
- Cxcr4 (C-X-C motif chemokine receptor 4)
- Dnah11 (dynein, axonemal, heavy chain 11)
- Dnah5 (dynein, axonemal, heavy chain 5)
- Ermp1 (endoplasmic reticulum metallopeptidase 1)
- Foxh1 (forkhead box H1)
- Frem2 (Fras1 related extracellular matrix protein 2)
- Fuz (fuzzy planar cell polarity protein)
- Gbx2 (gastrulation brain homeobox 2)
- Hoxa1 (homeobox A1)
- Ift140 (intraflagellar transport 140)
- Invs (inversin)
- Jun (Jun proto-oncogene, AP-1 transcription factor subunit)
- Lama5 (laminin, alpha 5)
- Lefty1 (left right determination factor 1)
- Tbx1 (T-box 1)
- Lrp2 (low density lipoprotein receptor-related protein 2)
- Ltbp1 (latent transforming growth factor beta binding protein 1)
- Mgrn1 (mahogunin, ring finger 1)
- Mks1 (MKS transition zone complex subunit 1)
- Mrtfb (myocardin related transcription factor B)
- Ndst1 (N-deacetylase/N-sulfotransferase (heparan glucosaminyl) 1)
- Nprl3 (nitrogen permease regulator-like 3)
- Nrp1 (neuropilin 1)
- Odad2 (outer dynein arm docking complex subunit 2)
- Pcsk5 (proprotein convertase subtilisin/kexin type 5)
- Pdgfrb (platelet derived growth factor receptor, beta polypeptide)
- Pigv (phosphatidylinositol glycan anchor biosynthesis, class V)
- Pitx2 (paired-like homeodomain transcription factor 2)
- Plxnd1 (plexin D1)
- Prdm1 (PR domain containing 1, with ZNF domain)
- Rere (arginine glutamic acid dipeptide (RE) repeats)
- Vangl2 (VANGL planar cell polarity 2)
- Vegfa (vascular endothelial growth factor A)
- Wdr62 (WD repeat domain 62)
- Zic3 (zinc finger protein of the cerebellum 3)
